# PMC3807112-srep03041-s6.xls-ELK4-Gene Symbol ELK4

Organism: Homo sapiens
Source: Enrichr library Rummagene transcription factors
Set type: gene sets mined from supplementary tables of open-access papers
Resource: https://rummagene.com/

Genes (270):
CPSF3, MRPL45, RPL4, TGDS, SLC18B1, TKFC, ELOVL6, LILRA6, UBE2NL, HNRNPF, OR52A5, OSGIN2, RPIA, MRPL4, CIAO2A, ORC2, RFC5, CDT1, TRMT11, SRRT, LILRA1, RPL12, LARS2, KRT17, RPUSD4,
SNRPA1, SMN2, YDJC, AP4E1, MRPS31, SPOUT1, SF1, SFXN4, MRPS34, POLR1D, RSL24D1, SLC25A3, SRSF1, MAP1LC3A, RPL13A, SRSF2, NUDT21, MRPL44, SAAL1, SLC25A19, GYS1, MRPL30, ITPR3, HNRNPA3, SORD,
SHMT2, WDR59, LILRB1, CBX2, PDCD11, NUP88, TRA2B, TIPIN, RPUSD1, IDH3A, MRPS30, METTL26, OGG1, TTLL12, DGCR8, CISH, SART3, TMEM186, NLE1, DLAT, MTFP1, CBR4, SDHB, LILRA3, POLR2A,
ACP1, SMN1, SLC18A2, IGBP1C, PDCD2L, ALKBH2, NKRF, KGD4, MRPS27, GRPR, RBM10, EBPL, NUP160, CAPN15, DCTPP1, SATB1, ABCC10, BCS1L, RPL10A, HNRNPA2B1, HMBS, LILRA4, PIM3, WRAP53, UNG,
SNRPA, ARRB2, MRPS18C, SKP2, CS, FAM117B, ACTR6, AOC2, RPS9, CYB5B, GLOD4, RRN3P2, TAF5, MCAT, DDX39B, NELFA, TRABD, NCBP1, NXT2, PLK1, IFNAR1, FRAT2, EXOSC8, SFXN1, LILRB5,
HNRNPA1L3, DUS2, EXOSC5, LILRA2, PTGES2, IRF2, ECSIT, RPS6, CTCF, COQ8A, UQCRC2, SLC6A5, PCBP1, MCM4, EIPR1, SRSF10, CENPH, PNPT1, MRPL2, GJB3, PCLAF, MRPL50, AP1AR, UBALD2, FXN,
EWSR1, KIF9, ZNF511, KATNB1, DDX54, RPUSD2, PPAT, MATR3, TOMM22, TOP1, RCVRN, SSRP1, CCT2, MCM7, TRIM41, PROS1, PTGES3, SLC25A10, RCC2, JAGN1, PTCD3, RRN3, NUP37, TMEM33, SEC31A,
UTP14A, MRRF, CNOT1, HNRNPM, RANBP1, SEMA3F, F12, SLC5A6, KARS1, ANAPC5, SAPCD2, BRI3BP, IGBP1, MRPL16, GNL3, CDCA7, GATA2, DMWD, USP39, UBE2D3, ENOPH1, C1QBP, NASP, UTP14C, CWF19L1,
NOLC1, EIF4E, BRIX1, RPS2, MED28, EXOC6, LRPPRC, MRM3, TFB1M, ANP32B, DDX28, HNRNPA1, NDUFA9, BLM, HNRNPR, MRPL28, NMU, MRPS9, MTRF1, RCL1, PRDX3, STK26, MRPL38, AMD1, RPL6,
MCCC2, PDSS1, ITGA5, OXSM, MRPL12, TIAL1, TSFM, PUS1, NOP53, STIP1, UBE2N, CWC27, HNRNPA1L2, DCLRE1A, TSEN54, POLR1H, MIX23, RFC3, CDC25A, H1-10, CTSO, FANCL, NAT10, BRD3, RCC1,
TRMU, TEX10, PDCD2, EIF3L, RSL1D1, MRPL42, TSR1, LILRB2, NDUFAB1, TMPO, TUFM, NOA1, IRF7, TFAM, NOB1, CCNB2, NPM3, MTHFD2, PPM1G, SLC25A15

Study: PMC3807112
